segment specification (GO:0007379)
Mus musculus, miEAA, GO Annotations indirect mature

microRNAs (35):
mmu-let-7b-5p, mmu-miR-1192, mmu-miR-1199-5p, mmu-miR-129-5p, mmu-miR-146a-5p, mmu-miR-146b-5p, mmu-miR-155-5p, mmu-miR-200b-3p, mmu-miR-200c-3p, mmu-miR-217-5p, mmu-miR-297b-3p, mmu-miR-297b-5p, mmu-miR-3065-5p, mmu-miR-3101-5p, mmu-miR-324-3p, mmu-miR-340-5p, mmu-miR-344d-3p, mmu-miR-344e-3p, mmu-miR-362-5p, mmu-miR-410-3p, mmu-miR-425-5p, mmu-miR-429-3p, mmu-miR-466d-5p, mmu-miR-466f-3p, mmu-miR-466i-5p,
mmu-miR-466k, mmu-miR-466l-3p, mmu-miR-466l-5p, mmu-miR-467f, mmu-miR-495-3p, mmu-miR-5101, mmu-miR-5132-5p, mmu-miR-669f-3p, mmu-miR-683, mmu-miR-877-5p
